GO term: palmitoyl hydrolase activity
Species: Candida dubliniensis CD36
Database: Gene Ontology annotations
Description: Catalysis of a hydrolase reaction that removes a palmitoyl moiety from some substrate.
Identifier: GO:0098599
Parent terms: is a hydrolase activity
Aspect: molecular function
Evidence codes: IEA electronic annotation

Genes annotated directly (1):
- CD36_29840 (uncharacterized protein): enables, IEA
